Organism: Nakaseomyces glabratus CBS 138
Source: Gene Ontology annotations
Aspect: molecular function
Evidence codes: IEA electronic annotation

Genes annotated directly (1):
- ERG7 (lanosterol synthase ERG7): enables, IEA

Further genes annotated to more specific terms (11):
- PGM1 (PGM1)
- CAGL0K12232g
- CAGL0L08998g
- CAGL0K03421g
- CAGL0K01705g
- CAGL0M04059g
- CAGL0H03685g
- GPM1 (phosphoglycerate mutase GPM1)
- CAGL0H02717g
- CAGL0B03597g
- CAGL0M02981g

GO term: intramolecular transferase activity
Catalysis of the transfer of a functional group from one position to another within a single molecule.
Identifier: GO:0016866
Synonyms: mutase activity
Parent terms: is a isomerase activity
Child terms with annotated genes: chorismate mutase activity (2); pseudouridine synthase activity (3); intramolecular phosphotransferase activity (6)
